Organism: Homo sapiens
Source: Enrichr library Rare Diseases GeneRIF ARCHS4 Predictions
Set type: genes associated with a disease
Resource: https://www.ncbi.nlm.nih.gov/gene/about-generif

Genes (200):
XPR1, TYMS, HIRA, NUP188, HNRNPM, MEN1, ATXN2L, DCAF15, SMG5, CHERP, ZNF609, ARHGEF2, HTT, PLXND1, NOC2L, EIF4G2, POM121, CAD, CIC, DCAF7, MACROH2A1, DCHS1, ZNF704, MAZ, XAB2,
HNRNPA1, NONO, DDX17, MTA1, BCL9, SETD1A, SLC34A2, MYBBP1A, LDB1, SRRT, MDC1, POM121C, KHDRBS1, GATA2, DVL3, FSCN1, PRPF19, PPP5C, MAP2, ZC3H7B, VARS1, PHRF1, MCM2, SSRP1, CTD-2643K12.1,
SNRNP200, INTS1, EIF3C, EHMT2, FBXL19, POLD1, RBM14, PRRC2A, UBR4, EIF4G1, XPO7, PRPF8, CARM1, PPP6R1, RAVER1, GSX1, LMNB2, TBCD, GATAD2A, TCF4, KDM3B, ACIN1, HNRNPUL1, DLL1, TAF15,
EIF4H, STRN4, HCFC1, NUP153, NUP210, ILF3, CNOT1, KMT2D, HNRNPL, LMNB1, NSD2, MTCYBP7, CNOT3, PKD1P1, POGZ, MPRIP, FAM168B, UPF1, TRIM28, PRRC2B, CPXM1, U2AF2, SMPD4, FUS, SF3A2,
TRMT112P3, PRR12, INCENP, CEP170, MED12, PRMT1, GANAB, ERF, GNA15, RBM15B, YLPM1, FBRSL1, GSE1, PSMD3, TAOK2, SUPT6H, TACC3, BAHCC1, DAZAP1, SRSF2, NCOR2, CIZ1, MED13L, EEF2, HNRNPA3,
SOX4, ASCL1, PBX2, SFTPB, ABL1, SF1, RALY, HUWE1, PRSS57, ZMYM3, CSNK1E, TRRAP, ABCC1, CPSF7, DHX15, DHX9, RBM10, YBX1, CBFA2T3, SRRM2, RP11-958N24.1, EGFL7, NUMA1, SRCAP, RCC2,
HNRNPU, GCN1, ITGA9, CHD4, POLR2A, SAFB, RNF40, KDM5C, TCF3, ADGRV1, ZMIZ1, SFPQ, SCAF1, PIEZO1, SMARCD1, TUBB, BAG6, UBTF, KIFC1, HNRNPA0, CPSF1, EEF1G, RBM12, BRD2, UBA1,
DHX37, UBQLN4, EIF3B, REXO1, MCM7, RAI1, CAPRIN1, SFTA3, EP400, POLE, SEC16A, SYMPK, TNRC18, ARID1A, KHSRP, GTF2I, AKAP8L, CCAR2, CELSR3, MYB, GTF3C1, SREBF2, ABCA3, HNRNPK, INPPL1

Set: Anaplastic ganglioglioma
